# TG(20:3n6/22:0/22:6(4Z,7Z,10Z,13Z,16Z,19Z))

Organism: Homo sapiens
Source: Harmonizome dataset HMDB Metabolites of Enzymes
Set type: metabolite
Association: protein-metabolite associations by manual literature curation
Measurement: association by literature curation

Genes (34):
CETP MOGAT3 APOA4 CES1 CEL LIPF CPT1A CPT2 CPT1B PLB1 APOB MOGAT2 PNPLA4 MOGAT1 APOC3 MGLL APOA5 MTTP LIPC LIPG LIPE PNLIPRP2 LPL P4HB PNLIPRP1
APOE PNLIP APOA1 SLC27A1 PNPLA3 CD36 DGAT2 LIPA DGAT1

Link: http://www.hmdb.ca/metabolites/HMDB53723
